melanin biosynthetic process
Canis lupus familiaris, Gene Ontology annotations

The chemical reactions and pathways resulting in the formation of melanins, pigments largely of animal origin. High molecular weight polymers of indole quinone, they are irregular polymeric structures and are divided into three groups: allomelanins in the plant kingdom and eumelanins and phaeomelanins in the animal kingdom.

Identifier: GO:0042438
Synonyms: melanin anabolism; melanin biosynthesis; melanin formation; melanin synthesis
Parent terms: is a melanin metabolic process; is a secondary metabolite biosynthetic process; is a pigment biosynthetic process; is a phenol-containing compound biosynthetic process
Child terms with annotated genes: melanin biosynthetic process from tyrosine (2)
Aspect: biological process
Evidence codes: IBA biological aspect of ancestor; IEA electronic annotation; ISS sequence or structural similarity

Genes annotated directly (6):
- TYRP1 (tyrosinase related protein 1): involved in, IEA
- CITED1 (Cbp/p300 interacting transactivator with Glu/Asp rich carboxy-terminal domain 1): involved in, IEA
- TYR (tyrosinase): involved in, IBA; IEA
- MC1R (melanocortin 1 receptor): involved in, IBA
- ASIP (agouti signaling protein): involved in, ISS
- OCA2 (OCA2 melanosomal transmembrane protein): involved in, IEA

Further genes annotated to more specific terms (2):
- SLC45A2 (solute carrier family 45 member 2)
- DCT (dopachrome tautomerase)
